Cell type: Juxtaglomerular granular cell (Renin positive), kidney
Species: Homo sapiens
Database: Human Reference Atlas ASCT+B tables
Located in: Juxtaglomerular Apparatus
Organ: kidney
References: PMID:31249312, PMCID:PMC6597610; https://doi.org/10.1038/s41467-019-10861-2; https://doi.org/10.1073/pnas.2005477117

Gene markers (1):
REN
